Compound: Kinome_3358
Species: Homo sapiens
Database: DSigDB
Evidence: kinase inhibitor profiling, Roche panel

Targets (1):
- HIPK4 (homeodomain interacting protein kinase 4): Ki 12.5893 nM
